# positive regulation of smooth muscle cell proliferation

Organism: Homo sapiens
Source: Harmonizome dataset GO Biological Process Annotations
Set type: biological process
Association: gene-biological process associations from curated gene annotations
Measurement: association by literature curation

Any process that activates or increases the rate or extent of smooth muscle cell proliferation. (Gene Ontology, GO_0048661)

Genes (49):
ABCC4, AIF1, ALOX12, BMP4, CALCRL, CAMK2D, CCL5, CDH13, EDN1, EGFR, ELANE, EREG, FGFR2, FOXP1, HBEGF, HES5, HMGCR, HMOX1, ID2, IGF1, IL13, IL6, IL6R, IRAK1, IRAK4,
ITGA2, JUN, MNAT1, NAMPT, NOTCH3, NOX1, NPY5R, PDE4D, PDGFB, PDGFRB, PPARGC1A, PTGS2, RAB5A, RETN, RPS6KB1, S1PR1, SERPINF2, SKP2, STAT1, STAT5B, TGFBR2, TGM2, TNF, TRAF6

Link: http://amigo.geneontology.org/amigo/term/GO:0048661
